Disease: bronchus carcinoma
Species: Xenopus tropicalis
Database: Alliance of Genome Resources disease annotations
Description: A bronchus cancer that has material basis in epithelial cells.
Identifier: DOID:3904
Synonyms: BC - bronchogenic carcinoma; Bronchial Carcinoma; bronchial carcinomas; Bronchogenic Carcinoma; bronchogenic carcinomas
Parent terms: is a bronchus cancer; is a carcinoma
Child terms with annotated genes: lung non-small cell carcinoma (376); lung small cell carcinoma (50)
Further genes annotated only to more specific terms: 388
Evidence codes: IEA electronic annotation

Associated genes (5):
- LOC101730710 (glutathione S-transferase P 1): marker via orthology, IEA based on GSTP1 (Hsa)
- il10 (interleukin 10): marker via orthology, IEA based on IL10 (Hsa)
- LOC100490385 (glutathione S-transferase P 1): marker via orthology, IEA based on GSTP1 (Hsa)
- LOC100494743 (intercellular adhesion molecule 5): marker via orthology, IEA based on ICAM1 (Hsa)
- LOC100494903 (intercellular adhesion molecule 5): marker via orthology, IEA based on ICAM1 (Hsa)
